GO term: histidinol dehydrogenase activity
Species: Arabidopsis thaliana
Database: Gene Ontology annotations
Description: Catalysis of the reaction: H2O + L-histidinol + 2 NAD+ = 3 H+ + L-histidine + 2 NADH.
Identifier: GO:0004399
Parent terms: is a oxidoreductase activity, acting on the CH-OH group of donors, NAD or NADP as acceptor
Aspect: molecular function
Evidence codes: IBA biological aspect of ancestor; IEA electronic annotation; TAS traceable author statement

Genes annotated directly (1):
- HDH (histidinol dehydrogenase): enables, TAS PMID:10358052; IEA; IBA
